Disease: microphthalmia
Species: Homo sapiens
Database: Alliance of Genome Resources disease annotations
Description: An eye disease where one or both eyeballs are abnormally small.
Identifier: DOID:10629
Synonyms: anophthalmia/microphthalmia; microphthalmos
Parent terms: is a eye disease; is a Eye Abnormalities
Child terms with annotated genes: nanophthalmos (4); optic disc anomalies with retinal and/or macular dystrophy (1); syndromic microphthalmia (12); isolated microphthalmia (7); frontonasal dysplasia 3 (1); cataract 40 (1); chondrodysplasia with platyspondyly, distinctive brachydactyly, hydrocephaly, and microphthalmia (1)
Evidence codes: IAGP association of genotype and phenotype; IEA electronic annotation; IMP mutant phenotype

Associated genes (17):
- MID1 (midline 1): implicated via orthology, IEA based on Mid1 (Mmu)
- RALBP1 (ralA binding protein 1): implicated via orthology, IEA based on Ralbp1 (Mmu)
- LRP5 (LDL receptor related protein 5): implicated, IAGP PMID:28111184
- PAX6 (paired box 6): implicated, IMP PMID:18507827 | implicated via orthology, IEA based on Pax6 (Rno)
- MAB21L2 (mab-21 like 2): implicated via orthology, IEA based on mab-21 (Dme)
- GDF6 (growth differentiation factor 6): implicated via orthology, IEA based on gdf6a (Dre)
- RBM24 (RNA binding motif protein 24): implicated via orthology, IEA based on rbm24a (Dre)
- ARHGAP6 (Rho GTPase activating protein 6): implicated via orthology, IEA based on Arhgap6 (Mmu)
- CRIM1 (cysteine rich transmembrane BMP regulator 1): implicated via orthology, IEA based on crim1 (Dre)
- MAB21L1 (mab-21 like 1): implicated via orthology, IEA based on mab-21 (Dme)
- TRPM3 (transient receptor potential cation channel subfamily M member 3): implicated via orthology, IEA based on Trpm3 (Mmu)
- HCCS (holocytochrome c synthase): implicated, IAGP PMID:17033964 | implicated via orthology, IEA based on CYC3 (Sce), Hccs (Mmu)
- MFRP (membrane frizzled-related protein): implicated, IAGP PMID:23742260 | implicated via orthology, IEA based on mfrp (Dre)
- STAU2 (staufen double-stranded RNA binding protein 2): implicated via orthology, IEA based on Stau2 (Rno)
- GJA8 (gap junction protein alpha 8): implicated via orthology, IEA based on Gja8 (Rno)
- CRYBA1 (crystallin beta A1): implicated via orthology, IEA based on Cryba1 (Rno)
- IPO13 (importin 13): implicated via orthology, IEA based on ipo13b (Dre)

Associated genes: implicated, IAGP (6):
ADAMTS18 DISP1 GJA1 MITF SMCHD1 SMG9

Further genes annotated to more specific terms (20):
TMEM98 STRA6 BCOR HDAC6 NAA10 VSX2 VAX1 ALDH1A3 RARB BMP4 MYRF HMGB3 NHS RAX OTX2 ALX1 SOX2 SIX6 GDF3 PRSS56
